Relations of Homo sapiens IREB2 in MSigDB transcription factor motif sets, through Pathway Commons

IREB2 has its expression controlled by FOXO4; LEF1; SP1.